GO term: cleavage in ITS2 between 5.8S rRNA and LSU-rRNA of tricistronic rRNA transcript (SSU-rRNA, 5.8S rRNA, LSU-rRNA)
Species: Dictyostelium discoideum
Database: Gene Ontology annotations
Description: Endonucleolytic cleavage within ITS2 between the 5.8S rRNA and the LSU-rRNA of an rRNA molecule originally produced as a tricistronic rRNA transcript that contained the Small SubUnit (SSU) rRNA, the 5.8S rRNA, and the Large SubUnit (LSU) rRNA, in that order, from 5' to 3' along the primary transcript.
Identifier: GO:0000448
Synonyms: cleavage in ITS2 of tricistronic rRNA transcript to separate 5.8S and LSU rRNAs (SSU-rRNA, 5.8S rRNA, LSU-rRNA)
Parent terms: is a endonucleolytic cleavage of tricistronic rRNA transcript (SSU-rRNA, 5.8S rRNA, LSU-rRNA); part of maturation of LSU-rRNA from tricistronic rRNA transcript (SSU-rRNA, 5.8S rRNA, LSU-rRNA); part of maturation of 5.8S rRNA from tricistronic rRNA transcript (SSU-rRNA, 5.8S rRNA, LSU-rRNA)
Aspect: biological process
Evidence codes: IBA biological aspect of ancestor

Genes annotated directly (2):
- nol9 (NUC156 family protein): involved in, IBA
- rpl37 (ribosomal protein L37): involved in, IBA
